Metridium senile: curated Gene Ontology annotations
Source: UniProt-GOA
Evidence codes: EXP inferred from experiment; IDA direct assay; ISS sequence or structural similarity

extracellular region (cellular component, GO:0005576)
- A0A1R3S3A8 (Peptides MS9.1): located in, IDA PMID:28077580
- P0DRC3 (Alpha-actitoxin-Ms11a-4): located in, EXP PMID:36668848
- P0DMD7 (U-metritoxin-Msn2a): located in, ISS
- P0DRC2 (Alpha-actitoxin-Ms11a-3): located in, EXP PMID:36668848
- P0DRC0 (Alpha-actitoxin-Ms11a-1): located in, EXP PMID:36668848
- P11495 (U-metritoxin-Msn1a): located in, ISS
- P0DRC1 (Alpha-actitoxin-Ms11a-2): located in, EXP PMID:36668848

mitochondrial inner membrane (cellular component, GO:0005743)
- COIII (Cytochrome c oxidase subunit 3): located in, ISS
- COI (Cytochrome c oxidase subunit 1): located in, ISS
- MT-CYB (Cytochrome b): located in, ISS
- COII (Cytochrome c oxidase subunit 2): located in, ISS

nematocyst (cellular component, GO:0042151)
- A0A1R3S3A8: located in, EXP PMID:28077580
- P0DMD7: located in, ISS
- P11495: located in, ISS

cytochrome-c oxidase activity (molecular function, GO:0004129)
- COIII: enables, ISS
- COI: enables, ISS
- COII: enables, ISS
